GO term: choline metabolic process
Species: Caenorhabditis elegans
Database: Gene Ontology annotations
Description: The chemical reactions and pathways involving choline (2-hydroxyethyltrimethylammonium), an amino alcohol that occurs widely in living organisms as a constituent of certain types of phospholipids and in the neurotransmitter acetylcholine.
Identifier: GO:0019695
Synonyms: choline metabolism
Parent terms: is a metabolic process
Aspect: biological process
Evidence codes: IBA biological aspect of ancestor

Genes annotated directly (2):
- ace-1 (Acetylcholinesterase 1): involved in, IBA
- ace-3 (Carboxylic ester hydrolase): involved in, IBA
